Organism: Homo sapiens
Source: Harmonizome dataset GO Biological Process Annotations 2023
Set type: biological process
Association: gene-biological process associations from curated gene annotations
Measurement: association by literature curation

Genes (27):
- AGTR2 (angiotensin II receptor type 2)
- AKT1 (AKT serine/threonine kinase 1)
- APOE (apolipoprotein E)
- ATP7A (ATPase copper transporting alpha)
- CDH3 (cadherin 3)
- CYP27B1 (cytochrome P450 family 27 subfamily B member 1)
- DHFR (dihydrofolate reductase)
- FCER2 (Fc epsilon receptor II)
- FGF23 (fibroblast growth factor 23)
- GCH1 (GTP cyclohydrolase 1)
- GDNF (glial cell derived neurotrophic factor)
- HIF1A (hypoxia inducible factor 1 subunit alpha)
- HTR2B (5-hydroxytryptamine receptor 2B)
- IFNG (interferon gamma)
- IL1B (interleukin 1 beta)
- INS (insulin)
- NOS1AP (nitric oxide synthase 1 adaptor protein)
- NPR3 (natriuretic peptide receptor 3)
- NUS1P3 (NUS1 pseudogene 3)
- PARK7 (Parkinsonism associated deglycase)
- PIK3CB (phosphatidylinositol-4,5-bisphosphate 3-kinase catalytic subunit beta)
- POR (cytochrome p450 oxidoreductase)
- S100A1 (S100 calcium binding protein A1)
- SCARB1 (scavenger receptor class B member 1)
- TERF2 (telomeric repeat binding factor 2)
- TERT (telomerase reverse transcriptase)
- TNF (tumor necrosis factor)

Gene list: positive regulation of monooxygenase activity
Any process that activates or increases the activity of a monooxygenase. (Gene Ontology, GO_0032770)
Link: http://amigo.geneontology.org/amigo/term/GO_0032770
